Gene set: brown fat cell differentiation
Species: Homo sapiens
Database: Harmonizome dataset GO Biological Process Annotations 2025
Description: The process in which a relatively unspecialized cell acquires specialized features of a brown adipocyte, an animal connective tissue cell involved in adaptive thermogenesis. Brown adipocytes contain multiple small droplets of triglycerides and a high number of mitochondria. (Gene Ontology, GO_0050873)
Link: http://amigo.geneontology.org/amigo/term/GO:0050873
Set type: biological process
Association: gene-biological process associations from curated gene annotations
Measurement: association by literature curation

Genes (9):
- ADIG (adipogenin)
- ADIPOQ (adiponectin, C1Q and collagen domain containing)
- FFAR4 (free fatty acid receptor 4)
- METRNL (meteorin like, glial cell differentiation regulator)
- PPARGC1A (PPARG coactivator 1 alpha)
- PRDM16 (PR/SET domain 16)
- SLC39A13 (solute carrier family 39 member 13)
- UCP1 (uncoupling protein 1)
- ZNF516 (zinc finger protein 516)
